Disease: Decidual endometritis
Species: Homo sapiens
Database: DisGeNET, all sources
UMLS: C0235842
Class: Disease or Syndrome

Score below 0.1, mostly text-mined (6):
CBR1, HPGD, IL1RN, IL4, PTGS2, TLR2
